Pathway: disopyramide pharmacodynamics pathway
Species: Rattus norvegicus
Database: Rat Genome Database Pathway Ontology annotations
Description: The pathway of disopyramide-target interaction and of the biochemical or physiological responses to drug. The drug is a sodium channel blocker used in the treatment of arrhythmia. Genetic variations can cause differences in the response of the organism to the drug.
Identifier: PW:0002068
Parent terms: is a disopyramide drug pathway
Evidence codes: ISO sequence orthology

Genes annotated directly: ISO from SMPDB (59):
- Abcc8 (ATP binding cassette subfamily C member 8)
- Abcc9 (ATP binding cassette subfamily C member 9)
- Adrb1 (adrenoceptor beta 1)
- Agtr1a (angiotensin II receptor, type 1a)
- Atp1a1 (ATPase Na+/K+ transporting subunit alpha 1)
- Atp1a2 (ATPase Na+/K+ transporting subunit alpha 2)
- Atp1a3 (ATPase Na+/K+ transporting subunit alpha 3)
- Atp1a4 (ATPase Na+/K+ transporting subunit alpha 4)
- Atp1b1 (ATPase Na+/K+ transporting subunit beta 1)
- Atp1b2 (ATPase Na+/K+ transporting subunit beta 2)
- Atp1b3 (ATPase Na+/K+ transporting subunit beta 3)
- Atp1b4 (ATPase Na+/K+ transporting family member beta 4)
- Atp2a2 (ATPase sarcoplasmic/endoplasmic reticulum Ca2+ transporting 2)
- Cacna1c (calcium voltage-gated channel subunit alpha1 C)
- Cacna1g (calcium voltage-gated channel subunit alpha1 G)
- Cacna1h (calcium voltage-gated channel subunit alpha1 H)
- Cacna2d2 (calcium voltage-gated channel auxiliary subunit alpha2delta 2)
- Cacnb1 (calcium voltage-gated channel auxiliary subunit beta 1)
- Calm1 (calmodulin 1)
- Chrm2 (cholinergic receptor, muscarinic 2)
- Dlg1 (discs large MAGUK scaffold protein 1)
- Fxyd2 (FXYD domain-containing ion transport regulator 2)
- Hcn4 (hyperpolarization activated cyclic nucleotide-gated potassium channel 4)
- Itpr1 (inositol 1,4,5-trisphosphate receptor, type 1)
- Kcna5 (potassium voltage-gated channel subfamily A member 5)
- Kcnd3 (potassium voltage-gated channel subfamily D member 3)
- Kcne1 (potassium voltage-gated channel subfamily E regulatory subunit 1)
- Kcne2 (potassium voltage-gated channel subfamily E regulatory subunit 2)
- Kcnh2 (potassium voltage-gated channel subfamily H member 2)
- Kcnip2 (potassium voltage-gated channel interacting protein 2)
- Kcnj11 (potassium inwardly-rectifying channel, subfamily J, member 11)
- Kcnj2 (potassium inwardly-rectifying channel, subfamily J, member 2)
- Kcnj3 (potassium inwardly-rectifying channel, subfamily J, member 3)
- Kcnj4 (potassium inwardly-rectifying channel, subfamily J, member 4)
- Kcnj5 (potassium inwardly-rectifying channel, subfamily J, member 5)
- Kcnj8 (potassium inwardly-rectifying channel, subfamily J, member 8)
- Kcnk1 (potassium two pore domain channel subfamily K member 1)
- Kcnq1 (potassium voltage-gated channel subfamily Q member 1)
- Mylk (myosin light chain kinase)
- Plcb1 (phospholipase C beta 1)
- Pln (phospholamban)
- Prkaca (protein kinase cAMP-activated catalytic subunit alpha)
- Prkar1a (protein kinase cAMP-dependent type I regulatory subunit alpha)
- Ryr2 (ryanodine receptor 2)
- Scn5a (sodium voltage-gated channel alpha subunit 5)
- Slc8a1 (solute carrier family 8 member A1)
- Snta1 (syntrophin, alpha 1)
- Sntb1 (syntrophin, beta 1)
- Sntb2 (syntrophin, beta 2)
- Tnnc1 (troponin C1, slow skeletal and cardiac type)
- Tnnc2 (troponin C2, fast skeletal type)
- Tnni1 (troponin I1, slow skeletal type)
- Tnni2 (troponin I2, fast skeletal type)
- Tnni3 (troponin I3, cardiac type)
- Tnnt1 (troponin T1, slow skeletal type)
- Tnnt2 (troponin T2, cardiac type)
- Tnnt3 (troponin T3, fast skeletal type)
- Tpm1 (tropomyosin 1)
- Tpm2 (tropomyosin 2)
